# Severe short stature

Organism: Homo sapiens
Source: Human Phenotype Ontology gene annotations

A severe degree of short stature, more than -4 SD from the mean corrected for age and sex.

Genes with this phenotype in their diseases (105):
- ATP11A (ATPase phospholipid transporting 11A): leukodystrophy, hypomyelinating, 24 (OMIM:619851, 1/1)
- HHAT (hedgehog acyltransferase): chondrodysplasia-pseudohermaphroditism syndrome (OMIM:600092, 2/2); Chondrodysplasia-difference of sex development syndrome (ORPHA:1422, very frequent)
- SALL4 (spalt like transcription factor 4): IVIC syndrome (ORPHA:2307, very frequent)
- FGFR1 (fibroblast growth factor receptor 1): Osteoglosphonic dysplasia (ORPHA:2645, very frequent); osteoglophonic dysplasia (OMIM:166250, 7/7)
- SMARCA2 (SWI/SNF related BAF chromatin remodeling complex subunit ATPase 2): Nicolaides-Baraitser syndrome (ORPHA:3051, frequent)
- GH1 (growth hormone 1): isolated growth hormone deficiency type IA (OMIM:262400, 1/1); isolated growth hormone deficiency type II (OMIM:173100, 1/1)
- CSGALNACT1 (chondroitin sulfate N-acetylgalactosaminyltransferase 1): Desbuquois syndrome (ORPHA:1425, very frequent)
- SHOX (SHOX homeobox): Langer mesomelic dysplasia (ORPHA:2632, very frequent)
- CKAP2L (cytoskeleton associated protein 2L): Filippi syndrome (ORPHA:3255, very frequent)
- FZD2 (frizzled class receptor 2): Autosomal dominant Robinow syndrome (ORPHA:3107, frequent)
- DDRGK1 (DDRGK domain containing 1): Spondyloepimetaphyseal dysplasia, Shohat type (ORPHA:93352, frequent)
- PTDSS1 (phosphatidylserine synthase 1): Lenz-Majewski hyperostotic dysplasia (ORPHA:2658, very frequent)
- CTNNB1 (catenin beta 1): Osteopathia striata-cranial sclerosis syndrome (ORPHA:2780, occasional)
- EPRS1 (glutamyl-prolyl-tRNA synthetase 1): leukodystrophy, hypomyelinating, 15 (OMIM:617951, 1/4)
- GMNN (geminin DNA replication inhibitor): Ear-patella-short stature syndrome (ORPHA:2554, very frequent); Meier-Gorlin syndrome 6 (OMIM:616835, 3/3)
- CANT1 (calcium activated nucleotidase 1): Desbuquois dysplasia 1 (OMIM:251450); Desbuquois syndrome (ORPHA:1425, very frequent)
- GHR (growth hormone receptor): Laron syndrome (OMIM:262500, 4/5); Laron syndrome (ORPHA:633, very frequent)
- BRF1 (BRF1 general transcription factor IIIB subunit): Cerebellar-facial-dental syndrome (ORPHA:444072, occasional)
- PCYT1A (phosphate cytidylyltransferase 1A, choline): Spondylometaphyseal dysplasia-cone-rod dystrophy syndrome (ORPHA:85167, very frequent)
- CENPT (centromere protein T): short stature and microcephaly with genital anomalies (OMIM:618702, 2/2)
- MBTPS2 (membrane bound transcription factor peptidase, site 2): Ichthyosis follicularis-alopecia-photophobia syndrome (ORPHA:2273, occasional); osteogenesis imperfecta, type 19 (OMIM:301014)
- RPL13 (ribosomal protein L13): spondyloepimetaphyseal dysplasia, Isidor-Toutain type (OMIM:618728, 4/4)
- GUSB (glucuronidase beta): mucopolysaccharidosis type 7 (OMIM:253220, 1/1)
- DLL3 (delta like canonical Notch ligand 3): spondylocostal dysostosis 1, autosomal recessive (OMIM:277300)
- PIEZO2 (piezo type mechanosensitive ion channel component 2): Marden-Walker syndrome (ORPHA:2461, very frequent)
- TRIP11 (thyroid hormone receptor interactor 11): Achondrogenesis type 1A (ORPHA:93299, very frequent)
- PNPLA6 (patatin like domain 6, lysophospholipase): Oliver-McFarlane syndrome (OMIM:275400)
- SDHA (succinate dehydrogenase complex flavoprotein subunit A): Isolated succinate-CoQ reductase deficiency (ORPHA:3208, frequent)
- TBX6 (T-box transcription factor 6): spondylocostal dysostosis 5 (OMIM:122600); Autosomal dominant spondylocostal dysostosis (ORPHA:1797, very frequent)
- DLX5 (distal-less homeobox 5): split hand-foot malformation 1 with sensorineural hearing loss (OMIM:220600, 1/2)
- COL2A1 (collagen type II alpha 1 chain): Spondylometaphyseal dysplasia, Schmidt type (ORPHA:93316, frequent); spondylometaphyseal dysplasia Algerian type (OMIM:184253); spondyloepimetaphyseal dysplasia, Strudwick type (OMIM:184250)
- CDC6 (cell division cycle 6): Ear-patella-short stature syndrome (ORPHA:2554, very frequent)
- FAM111A (FAM111 trypsin like peptidase A): autosomal dominant Kenny-Caffey syndrome (OMIM:127000, 5/5)
- TRPV4 (transient receptor potential cation channel subfamily V member 4): Spondylometaphyseal dysplasia, Kozlowski type (ORPHA:93314, frequent); metatropic dysplasia (OMIM:156530); parastremmatic dwarfism (OMIM:168400, 3/3); 1 more
- STAT5B (signal transducer and activator of transcription 5B): growth hormone insensitivity with immune dysregulation 1, autosomal recessive (OMIM:245590, 1/1)
- INPPL1 (inositol polyphosphate phosphatase like 1): opsismodysplasia (OMIM:258480, 3/3); Opsismodysplasia (ORPHA:2746, very frequent)
- PEX7 (peroxisomal biogenesis factor 7): rhizomelic chondrodysplasia punctata type 1 (OMIM:215100)
- MAP3K7 (mitogen-activated protein kinase kinase kinase 7): Cardiospondylocarpofacial syndrome (ORPHA:3238, very frequent)
- ERCC8 (ERCC excision repair 8, CSA ubiquitin ligase complex subunit): Cockayne syndrome type 1 (OMIM:216400, 9/9)
- B3GALT6 (beta-1,3-galactosyltransferase 6): spondyloepimetaphyseal dysplasia with joint laxity, type 1, with or without fractures (OMIM:271640, 7/7)
- ORC1 (origin recognition complex subunit 1): Ear-patella-short stature syndrome (ORPHA:2554, very frequent)
- HSPG2 (heparan sulfate proteoglycan 2): Dyssegmental dysplasia, Silverman-Handmaker type (ORPHA:1865, frequent); Silverman-Handmaker type dyssegmental dysplasia (OMIM:224410, 1/2)
- HSPA9 (heat shock protein family A (Hsp70) member 9): even-plus syndrome (OMIM:616854)
- PTCD3 (pentatricopeptide repeat domain 3): combined oxidative phosphorylation deficiency 51 (OMIM:619057, 1/1)
- CDC45 (cell division cycle 45): Ear-patella-short stature syndrome (ORPHA:2554, very frequent)
- CTSA (cathepsin A): galactosialidosis (OMIM:256540)
- CRIPT (CXXC repeat containing interactor of PDZ3 domain): Rothmund-Thomson syndrome type 3 (OMIM:615789, 2/2)
- DNMT3A (DNA methyltransferase 3 alpha): Heyn-Sproul-Jackson syndrome (OMIM:618724, 3/3)
- WNT5A (Wnt family member 5A): Autosomal dominant Robinow syndrome (ORPHA:3107, frequent)
- GNPNAT1 (glucosamine-phosphate N-acetyltransferase 1): rhizomelic dysplasia, Ain-Naz type (OMIM:619598, 6/6)
- ORC6 (origin recognition complex subunit 6): Ear-patella-short stature syndrome (ORPHA:2554, very frequent)
- PYCR1 (pyrroline-5-carboxylate reductase 1): Geroderma osteodysplastica (ORPHA:2078, very frequent)
- FLNB (filamin B): Boomerang dysplasia (OMIM:112310)
- CDT1 (chromatin licensing and DNA replication factor 1): Ear-patella-short stature syndrome (ORPHA:2554, very frequent)
- RMRP (RNA component of mitochondrial RNA processing endoribonuclease): anauxetic dysplasia 1 (OMIM:607095, 3/4)
- GLB1 (galactosidase beta 1): GM1 gangliosidosis type 1 (OMIM:230500)
- ERCC4 (ERCC excision repair 4, endonuclease catalytic subunit): XFE progeroid syndrome (OMIM:610965, 1/1)
- RMP64 (ribonuclease MRP subunit p64): anauxetic dysplasia 3 (OMIM:618853, 5/5)
- ERCC6 (ERCC excision repair 6, chromatin remodeling factor): Cockayne syndrome type 2 (OMIM:133540); De Sanctis-Cacchione syndrome (OMIM:278800, 1/2)
- FGFR3 (fibroblast growth factor receptor 3): severe achondroplasia-developmental delay-acanthosis nigricans syndrome (OMIM:616482, 4/4)
- HCCS (holocytochrome c synthase): Microphthalmia with linear skin defects syndrome (ORPHA:2556, frequent)
- DVL3 (dishevelled segment polarity protein 3): Autosomal dominant Robinow syndrome (ORPHA:3107, frequent)
- RTTN (rotatin): Microcephalic cortical malformations-short stature due to RTTN deficiency (ORPHA:468631, frequent)
- KDM6A (lysine demethylase 6A): Kabuki syndrome 1 (OMIM:147920, 11/13)
- ORC4 (origin recognition complex subunit 4): Ear-patella-short stature syndrome (ORPHA:2554, very frequent)
- ANTXR2 (ANTXR cell adhesion molecule 2): Infantile systemic hyalinosis (ORPHA:2176, very frequent)
- COMP (cartilage oligomeric matrix protein): multiple epiphyseal dysplasia type 1 (OMIM:132400)
- GORAB (golgin, RAB6 interacting): geroderma osteodysplasticum (OMIM:231070); Geroderma osteodysplastica (ORPHA:2078, very frequent)
- KMT2D (lysine methyltransferase 2D): Kabuki syndrome 1 (OMIM:147920, 11/13)
- COX7B (cytochrome c oxidase subunit 7B): Microphthalmia with linear skin defects syndrome (ORPHA:2556, frequent)
- DVL1 (dishevelled segment polarity protein 1): Autosomal dominant Robinow syndrome (ORPHA:3107, frequent)
- OBSL1 (obscurin like cytoskeletal adaptor 1): 3M syndrome 2 (OMIM:612921, 1/1)
- STRA6 (signaling receptor and transporter of retinol STRA6): microphthalmia, syndromic 9 (OMIM:601186, 1/3)
- DHCR24 (24-dehydrocholesterol reductase): Desmosterolosis (ORPHA:35107, very frequent)
- SIL1 (SIL1 nucleotide exchange factor): Marinesco-Sjögren syndrome (ORPHA:559, very frequent)
- NIN (ninein): Seckel syndrome 7 (OMIM:614851, 2/2)
- SDHB (succinate dehydrogenase complex iron sulfur subunit B): Isolated succinate-CoQ reductase deficiency (ORPHA:3208, frequent)
- TCTN3 (tectonic family member 3): Orofaciodigital syndrome type 4 (ORPHA:2753, very frequent)
- SLC26A2 (solute carrier family 26 member 2): Achondrogenesis type 1B (ORPHA:93298, very frequent)
- KAT6B (lysine acetyltransferase 6B): Blepharophimosis-intellectual disability syndrome, SBBYS type (ORPHA:3047, very frequent)
- RNU4ATAC (RNA, U4atac small nuclear): Microcephalic osteodysplastic primordial dwarfism types I and III (ORPHA:2636, very frequent)
- CPAP (centrosome assembly and centriole elongation protein): Seckel syndrome 4 (OMIM:613676, 5/5)
- NDUFB11 (NADH:ubiquinone oxidoreductase subunit B11): Microphthalmia with linear skin defects syndrome (ORPHA:2556, frequent)
- IGF1R (insulin like growth factor 1 receptor): growth delay due to insulin-like growth factor I resistance (OMIM:270450, 2/4)
- ANTXR1 (ANTXR cell adhesion molecule 1): GAPO syndrome (OMIM:230740, 2/2)
- NSMCE2 (NSE2 SUMO ligase component of SMC5/6 complex): Seckel syndrome 10 (OMIM:617253, 2/2)
- PTH1R (parathyroid hormone 1 receptor): metaphyseal chondrodysplasia, Jansen type (OMIM:156400)
- PIK3R1 (phosphoinositide-3-kinase regulatory subunit 1): SHORT syndrome (ORPHA:3163, very frequent)
- ESCO2 (establishment of sister chromatid cohesion N-acetyltransferase 2): Juberg-Hayward syndrome (ORPHA:2319, very frequent)
- LTBP3 (latent transforming growth factor beta binding protein 3): Acromicric dysplasia (ORPHA:969, very frequent)
- LARP7 (La ribonucleoprotein 7, transcriptional regulator): microcephalic primordial dwarfism, Alazami type (OMIM:615071, 9/9)
- MESP2 (mesoderm posterior bHLH transcription factor 2): spondylocostal dysostosis 1, autosomal recessive (OMIM:277300)
- XYLT1 (xylosyltransferase 1): Desbuquois dysplasia 2 (OMIM:615777, 7/7); Desbuquois syndrome (ORPHA:1425, very frequent)
- DYM (dymeclin): Dyggve-Melchior-Clausen disease (ORPHA:239, frequent)
- IDS (iduronate 2-sulfatase): mucopolysaccharidosis type 2 (OMIM:309900)
- GHRHR (growth hormone releasing hormone receptor): isolated growth hormone deficiency, type 4 (OMIM:618157, 6/6)
- SDHD (succinate dehydrogenase complex subunit D): Isolated succinate-CoQ reductase deficiency (ORPHA:3208, frequent)
- SGMS2 (sphingomyelin synthase 2): calvarial doughnut lesions-bone fragility syndrome (OMIM:126550, very rare)
- KIF11 (kinesin family member 11): Microcephaly-chorioretinopathy-lymphedema syndrome (ORPHA:2526, occasional)
- AMER1 (APC membrane recruitment protein 1): Osteopathia striata-cranial sclerosis syndrome (ORPHA:2780, occasional)
- FBN1 (fibrillin 1): Acromicric dysplasia (ORPHA:969, very frequent); Acromicric dysplasia (OMIM:102370)
- SDHAF1 (succinate dehydrogenase complex assembly factor 1): Isolated succinate-CoQ reductase deficiency (ORPHA:3208, frequent)
- SMAD4 (SMAD family member 4): Myhre syndrome (ORPHA:2588, very frequent)
- RECQL4 (RecQ like helicase 4): Baller-Gerold syndrome (OMIM:218600, 1/6)
- POLE (DNA polymerase epsilon, catalytic subunit): intrauterine growth retardation, metaphyseal dysplasia, adrenal hypoplasia congenita, genital anomalies, and immunodeficiency (OMIM:618336, 12/12)

Identifier: HP:0003510
Synonyms: Dwarfism; Proportionate dwarfism; Short stature, extreme; Short stature, severe
Parent terms: is a Proportionate short stature
